# ZSCAN2 (zinc finger and SCAN domain containing 2)

Organism: Homo sapiens
Source: ChEA3 tissue library, lung
Content: genes co-expressed with the factor in samples of this tissue

Co-expressed genes (300):
LRRC10 RPS26P56 COX6B1P4 MTND4P13 KRT25 RP11-533F5.2 RP11-383J24.2 RP11-63P12.2 CTD-2410N18.1 AC104297.1 ATP5MC1P8 RP11-38O23.7 RP11-32A1.2 MTND6P13 RPL36AP10 RP11-638O6.1 RP11-365F18.1 RP4-631H13.4 RPL12P32 ATP5MKP1 CTXN3 AC069154.4 KRT18P26 GLDCP1 ZP1
AOX2P RPSAP5 MRRFP1 RP11-448G4.2 RP11-40H20.5 RPL21P65 MT1HL1 RP11-54C4.2 RPS2P35 RP11-114F3.5 RP11-4M23.4 RP11-956J14.2 AC079834.1 RP11-386G11.11 AC011242.5 AC093107.7 RP11-539G18.1 RPL23AP44 BPIFC RPS3P7 ELOCP3 CTAGE16P RP11-563H6.1 TSPYL6 CTD-2313J17.3
CPA2 TUBBP6 RPL32P31 RPL21P41 GS1-44D20.1 RPS4XP4 RP11-367H5.8 CTD-2073O6.1 AC006014.7 TKTL1 PRAC1 TARS2P1 RP11-555H23.1 TMEM255A SAMD7 RPL21P110 RPL17P17 ATP5F1AP7 GAPDHP23 RPL21P107 CLDND2 RPL12P1 HARBI1 RP11-192C21.1 AOX3P
ABCB11 AC004980.10 PSMA2P1 AC017079.4 RPS4XP7 RP11-136I14.3 RP11-80I15.1 AC010412.1 AC022405.1 NAGPA RP11-687F6.4 NACAP8 RPSAP46 GAPDHP45 RP11-195C7.2 NDUFB4P12 RP11-570G20.1 KTI12 UBA52P7 HNRNPA1P22 AC073325.2 RPL15P20 GAPDHP31 IGSF1 FTLP8
RP11-805L22.2 C17orf67 TUBA5P GDI2P1 RPL23AP78 RP11-516A11.1 AC012065.5 AC009977.1 RP11-9D8.1 ATP5MGL CAGE1 TUBBP9 RAP1AP WTAPP1 RPL21P116 RP11-69M1.3 SKOR2 RPL34P6 FTLP15 HSPA8P9 LA16C-17H1.3 RPSAP54 RPL18AP16 ZNF226 RPL34P34
RPS14P8 XAGE5 VASH2 RAC1P4 FTLP1 AC093826.1 SFT2D3 RAP1BP1 GAPDHP25 LDHAP3 RBBP4P1 AC090602.2 AK4P1 ZNF74 RP11-306I1.1 AL356289.1 RP11-681N23.1 SYNPO2L FTLP14 RP11-360O19.5 ZNF821 RP1-228H13.1 CAVIN4 EEF1A1P2 RP1-95L4.3
ACAD11 HNRNPA1P10 CTC-451P13.1 CTB-159G17.3 CTD-2349B8.1 ZNF890P CTD-2521M24.13 TSSK1A RP11-112N19.2 APOC1P1 RPL21P1 RP11-235D19.2 GAPDHP32 FTH1P1 CTD-2026D20.3 SLC9A7P1 HAUS3 RP11-91P24.1 VWCE PPFIA4 NYAP2 ALDH1L1 MRRF RP11-214O14.1 RP11-266I3.1
RPL29P14 AC008155.1 RP11-405L18.4 NACA3P RPL21P7 AC007969.4 PRKAB2 ZNF253 RP11-73B8.1 TRUB2 AC007347.1 RPL5P1 RP11-455G16.1 CCDC150 ATF4P4 FTLP5 HSPA8P1 SLC27A5 METTL2B RP11-680E19.1 UQCRHL RP11-226E21.4 COPS7B MOCS3 IGLV3-12
EEF1A1P13 RP11-30K9.1 RP11-92K2.2 EEF1A1P28 RPS3AP47 RP11-731J8.1 C16orf96 CMC4 RPSAP17 KRT26 ZDHHC24 POC1B RPL21P44 ZNF396 DENND1A CCDC198 SC22CB-1E7.1 SPRYD4 RPS2P32 ZNF7 RPL10P15 AC004813.1 IRGQ ZNF17 GAPDHP39
RP11-321C24.4 METTL6 RP11-216N14.7 CPT1C CLEC3A RPSAP63 PGM3 LDHAP4 MOG MT1H COX18 NAA16 HSPD1P2 ZNF526 AL353898.1 MTRF1 RPL21P28 CMB9-22P13.1 AP002381.2 KRABD2 KLF17 CRIPTO3 QPCTL RP11-390M11.1 TFDP2
RP11-43D4.2 PTMAP8 AC006386.1 AC012005.1 ENPP6 IGHVII-44-3 RP11-290L7.5 RPS6KB1 RP11-339A7.1 HECW1 MAP3K15 IRAK1BP1 NAIF1 HSPB9 SLC13A4 PRORSD1P ZNF843 GTF2IP7 ZFP91-CNTF FAR2P3 SAXO5 C2orf81 RP11-163E9.2 RAET1E AL049794.1
SLC35E2A RP11-492M23.2 SLC25A53 RP3-499B10.3 CTD-2301A4.3 MTCO3P21 MROH7-TTC4 NR1I3 FTLP2 LDHAP7 ZNF383 HOMER1 SLC25A21 ZSCAN20 A1BG GALNTL5 RPL30P11 AC005176.2 PHF6 RP11-804M7.1 MTBP RP11-644F5.10 AC005480.1 FTH1P4 RDH13
